Eschrichtius robustus: curated Gene Ontology annotations
Source: UniProt-GOA
Evidence codes: ISS sequence or structural similarity

removal of superoxide radicals (biological process, GO:0019430)
- MB (Myoglobin): involved in, ISS

mitochondrial inner membrane (cellular component, GO:0005743)
- MT-CYB (Cytochrome b): located in, ISS
- MT-ND4L (NADH-ubiquinone oxidoreductase chain 4L): located in, ISS

respiratory chain complex I (cellular component, GO:0045271)
- MT-ND4L: part of, ISS

sarcoplasm (cellular component, GO:0016528)
- MB: located in, ISS

NADH dehydrogenase (ubiquinone) activity (molecular function, GO:0008137)
- MT-ND4L: enables, ISS

nitrite reductase activity (molecular function, GO:0098809)
- MB: enables, ISS

oxygen carrier activity (molecular function, GO:0005344)
- MB: enables, ISS

peroxidase activity (molecular function, GO:0004601)
- MB: enables, ISS
